# MYBL2 (MYB proto-oncogene like 2)

Organism: Homo sapiens
Source: DoRothEA
Confidence scale: A (highest, curated) to E (lowest, predicted from motifs or co-expression)

Confidence C, positive mode of regulation (27):
- SYNE1 (spectrin repeat containing nuclear envelope protein 1)
- CHD2 (chromodomain helicase DNA binding protein 2)
- MAP4K4 (mitogen-activated protein kinase kinase kinase kinase 4)
- ZNF608 (zinc finger protein 608)
- CALD1 (caldesmon 1)
- FOXP1 (forkhead box P1)
- LMNB1 (lamin B1)
- DST (dystonin)
- MYC (MYC proto-oncogene, bHLH transcription factor)
- IGFBP1 (insulin like growth factor binding protein 1)
- DEPDC1B (DEP domain containing 1B)
- MYB (MYB proto-oncogene, transcription factor)
- TOP2A (DNA topoisomerase II alpha)
- FAM169A (family with sequence similarity 169 member A)
- SLX4IP (SLX4 interacting protein)
- SYNJ2 (synaptojanin 2)
- ANXA2 (annexin A2)
- BCAR3 (BCAR3 adaptor protein, NSP family member)
- NAV2 (neuron navigator 2)
- INSIG2 (insulin induced gene 2)
- ARID1A (AT-rich interaction domain 1A)
- YAP1 (Yes1 associated transcriptional regulator)
- MAT2A (methionine adenosyltransferase 2A)
- PSG1 (pregnancy specific beta-1-glycoprotein 1)
- CENPF (centromere protein F)
- TNIK (TRAF2 and NCK interacting kinase)
- CDKN3 (cyclin dependent kinase inhibitor 3)
